Relations of Homo sapiens TUBB6 in curated interaction databases, through Pathway Commons

TUBB6 interacts with AAR2 (BioGRID) [PMID 28515276]; ADARB1 (BioGRID) [PMID 32433965]; AGR2 (BioGRID) [PMID 30575818]; AHCYL1 (BioGRID) [PMID 22939629]; AMBRA1 (BioGRID) [PMID 30166453]; ANG (IntAct) [PMID 28777577]; ANKRD55 (BioGRID) [PMID 31620119]; ANTXR1 (BioGRID) [PMID 34285210]; ARAF (IntAct/BioGRID) [PMID 25852190, 29777862]; ARFGEF2 (BioGRID) [PMID 33961781]; ARMC5 (BioGRID) [PMID 35687106]; ASB10 (BioGRID) [PMID 24337577]; BAG1 (BioGRID) [PMID 34428256]; BAG5 (BioGRID) [PMID 32850835]; BAP1 (BioGRID) [PMID 35446349]; BMI1 (IntAct) [PMID 34316702]; BRCA1 (BioGRID) [PMID 26831064]; BRD4 (BioGRID) [PMID 30554943]; BRD7 (BioGRID) [PMID 30940648]; BTF3 (BioGRID) [PMID 33644029]; C9orf78 (BioGRID) [PMID 35241646]; CAMK1D (BioGRID) [PMID 22863883]; CAMKMT (BioGRID) [PMID 23349634]; CAPS (BioGRID) [PMID 33961781]; CAPZA2 (IntAct/BioGRID) [PMID 26496610].
TUBB6 interacts with CCDC8 (BioGRID) [PMID 24711643]; CCND1 (BioGRID) [PMID 21654808]; CCND2 (BioGRID) [PMID 27371349]; CCNF (BioGRID) [PMID 36114006]; CCT2 (BioGRID) [PMID 33961781]; CCT3 (BioGRID) [PMID 33961781]; CCT6A (BioGRID) [PMID 33961781]; CCT6B (BioGRID) [PMID 33961781]; CCT7 (BioGRID) [PMID 33961781]; CD81 (BioGRID) [PMID 23463506]; CDK9 (BioGRID) [PMID 27684187]; CFTR (IntAct/BioGRID) [PMID 26618866, 29924966, 31324722, 36012204]; CHMP4C (BioGRID) [PMID 31586073]; CLU (BioGRID) [PMID 22863883]; COP1 (BioGRID) [PMID 37689310]; CTBP1 (IntAct) [PMID 31041561]; CTDNEP1 (IntAct/BioGRID) [PMID 27880917]; CTDSP2 (IntAct/BioGRID) [PMID 27880917]; CUL3 (IntAct/BioGRID) [PMID 21145461]; CUL4A (BioGRID) [PMID 32235678]; CUL7 (BioGRID) [PMID 24711643]; CYLD (BioGRID) [PMID 27591049]; DNAJA2 (BioGRID) [PMID 33957083]; DNAJA3 (BioGRID) [PMID 33957083]; DNAJA4 (IntAct/BioGRID) [PMID 25036637, 33957083].
TUBB6 interacts with DNAJB12 (BioGRID) [PMID 33957083]; DNAJB2 (BioGRID) [PMID 33957083]; DNAJB6 (BioGRID) [PMID 33957083]; DNAJB8 (BioGRID) [PMID 33957083]; DNAJC11 (BioGRID) [PMID 33957083]; DNAJC12 (BioGRID) [PMID 33957083]; DNAJC19 (BioGRID) [PMID 33957083]; DNAJC25 (BioGRID) [PMID 33957083]; DOT1L (BioGRID) [PMID 35850772]; DPP4 (BioGRID) [PMID 34709727]; DUSP16 (IntAct/BioGRID) [PMID 28330616]; DUX4 (IntAct/BioGRID) [PMID 26816005]; EEF1AKMT3 (BioGRID) [PMID 23349634]; EFTUD2 (BioGRID) [PMID 28515276]; EGFR (BioGRID) [PMID 23956138, 24797263]; EGLN3 (BioGRID) [PMID 26972000]; EIF3A (BioGRID) [PMID 22939629]; ELK1 (IntAct/BioGRID) [PMID 31980649]; EML4 (BioGRID) [PMID 33961781]; EPHA4 (IntAct/BioGRID) [PMID 35384245]; ERBB2 (IntAct/BioGRID) [PMID 35384245]; ESR1 (IntAct/BioGRID) [PMID 25604459, 31527615]; EZH2 (BioGRID) [PMID 36517590]; FAM86B2 (BioGRID) [PMID 23349634]; FAS (BioGRID) [PMID 33961781].
TUBB6 interacts with FBXO32 (BioGRID) [PMID 33462405]; FBXO6 (BioGRID) [PMID 22268729]; FBXO7 (BioGRID) [PMID 27503909]; FBXW7 (BioGRID) [PMID 33658012]; FGFR1 (IntAct/BioGRID) [PMID 35384245]; FLT4 (IntAct/BioGRID) [PMID 35384245]; FMR1 (IntAct/BioGRID) [PMID 26949739]; FN1 (IntAct/BioGRID) [PMID 19738201]; FOCAD (BioGRID) [PMID 31473790]; FURIN (BioGRID) [PMID 34709727]; FZR1 (BioGRID) [PMID 33306668]; G3BP1 (IntAct) [PMID 34901782]; G3BP2 (IntAct) [PMID 34901782]; GABRA1 (BioGRID) [PMID 36030824]; GAN (BioGRID) [PMID 26460568]; GNB2 (BioGRID) [PMID 37689310]; GRB2 (IntAct/BioGRID) [PMID 31980649]; HDAC1 (IntAct/BioGRID) [PMID 31980649]; HDAC6 (BioGRID) [PMID 35676659]; HERC2 (IntAct) [PMID 29426014]; HEXIM1 (BioGRID) [PMID 29845934]; HSPA5 (BioGRID) [PMID 36042349]; HSPA8 (BioGRID) [PMID 25864199]; HSPB1 (IntAct) [PMID 32814053]; HTRA2 (BioGRID) [PMID 17266347].
TUBB6 interacts with HTT (IntAct) [PMID 32814053]; ICAM1 (BioGRID) [PMID 23463506]; IFT27 (IntAct) [PMID 27173435]; IGF1R (IntAct/BioGRID) [PMID 35384245]; IGSF8 (BioGRID) [PMID 23463506]; IL12RB1 (BioGRID) [PMID 33961781]; ILK (IntAct/BioGRID) [PMID 25852190]; INPPL1 (BioGRID) [PMID 19380743]; IQCB1 (IntAct/BioGRID) [PMID 21565611]; IRS4 (IntAct/BioGRID) [PMID 25036637]; ISG15 (BioGRID) [PMID 33024031]; JUN (IntAct) [PMID 25609649]; KATNA1 (IntAct) [PMID 26929214]; KATNAL1 (IntAct) [PMID 26929214]; KATNAL2 (IntAct) [PMID 26929214]; KATNB1 (IntAct) [PMID 26929214]; KATNBL1 (IntAct) [PMID 26929214]; KCTD9 (BioGRID) [PMID 36055981]; KIF1B (IntAct) [PMID 32814053]; KLK5 (BioGRID) [PMID 33961781]; L3MBTL1 (IntAct/BioGRID) [PMID 27705803]; LARP7 (BioGRID) [PMID 26725010, 29845934]; LATS1 (BioGRID) [PMID 35941108]; LATS2 (BioGRID) [PMID 24255178]; LIN28A (IntAct) [PMID 34816099].
TUBB6 interacts with LINC00941 (BioGRID) [PMID 35977942]; LINC01554 (BioGRID) [PMID 30809309]; LRRK2 (IntAct) [PMID 24275654, 31046837]; MAP2K3 (IntAct/BioGRID) [PMID 31980649]; MAP3K1 (IntAct) [PMID 14743216]; MAP3K3 (IntAct) [PMID 14743216]; MAPT (IntAct) [PMID 26269332, 35063084]; MCM2 (BioGRID) [PMID 25963833]; MECOM (BioGRID) [PMID 30462309]; MEN1 (BioGRID) [PMID 35850772]; MEPCE (BioGRID) [PMID 29845934]; METTL23 (BioGRID) [PMID 23349634]; MICB (BioGRID) [PMID 33961781]; MINDY4 (BioGRID) [PMID 29795372]; MOB3C (BioGRID) [PMID 37536630]; MOV10 (BioGRID) [PMID 22658674]; MTMR11 (IntAct/BioGRID) [PMID 27880917]; MTMR8 (IntAct/BioGRID) [PMID 27880917]; MYC (IntAct/BioGRID) [PMID 21150319, 29467282, 36424410]; MYO19 (BioGRID) [PMID 33961781]; NBEAL2 (IntAct) [PMID 29187380]; NDN (BioGRID) [PMID 32529326]; NEURL4 (IntAct) [PMID 29426014]; NFKB2 (IntAct) [PMID 14743216]; NIN (BioGRID) [PMID 28718761].
TUBB6 interacts with NOS2 (BioGRID) [PMID 23438482]; NR2C2 (BioGRID) [PMID 30463901]; NTRK1 (IntAct/BioGRID) [PMID 35384245]; NTRK3 (IntAct/BioGRID) [PMID 35384245]; NUCB2 (BioGRID) [PMID 22863883]; NXF1 (BioGRID) [PMID 22658674]; OGT (BioGRID) [PMID 32994395]; OSTM1 (BioGRID) [PMID 33961781]; PAK1 (IntAct/BioGRID) [PMID 31980649]; PCBP1 (BioGRID) [PMID 22863883]; PCSK9 (BioGRID) [PMID 23085658]; PEX14 (IntAct/BioGRID) [PMID 21525035]; PHB1 (BioGRID) [PMID 27025967]; PIK3R2 (BioGRID) [PMID 19380743]; PINK1 (BioGRID) [PMID 31300519]; PLEKHA4 (BioGRID) [PMID 31091453]; PPEF2 (IntAct/BioGRID) [PMID 27880917]; PPM1D (IntAct/BioGRID) [PMID 28330616]; PPP6C (IntAct/BioGRID) [PMID 24255178]; PRDM16 (BioGRID) [PMID 30462309]; PRKCZ (IntAct/BioGRID) [PMID 29491746, 31980649]; PRKN (BioGRID) [PMID 24244333, 35256949, 35509820]; PSAT1 (BioGRID) [PMID 22939629]; PTPN18 (IntAct/BioGRID) [PMID 27880917]; RAF1 (IntAct/BioGRID) [PMID 31980649].
TUBB6 interacts with RBM39 (BioGRID) [PMID 28302793]; RBX1 (BioGRID) [PMID 30349055]; RCHY1 (BioGRID) [PMID 34091597]; RECQL4 (BioGRID) [PMID 29229926, 34921745]; RHOA (IntAct/BioGRID) [PMID 31980649]; RIGI (BioGRID) [PMID 32513696]; RIN3 (IntAct/BioGRID) [PMID 32552912]; RIPK4 (IntAct/BioGRID) [PMID 26972000, 29435596]; RMC1 (IntAct/BioGRID) [PMID 33144569]; RNF113A (BioGRID) [PMID 35819319]; RNF31 (BioGRID) [PMID 27545878]; RNF43 (BioGRID) [PMID 35676246]; ROR2 (IntAct/BioGRID) [PMID 35384245]; RPS6KB2 (BioGRID) [PMID 25324306]; RYBP (IntAct) [PMID 34316702]; SAV1 (IntAct/BioGRID) [PMID 24255178]; SEC24A (BioGRID) [PMID 22939629]; SHC1 (BioGRID) [PMID 19380743]; SIRT6 (BioGRID) [PMID 34244565]; SKI (BioGRID) [PMID 25670202]; SLC15A3 (IntAct/BioGRID) [PMID 30833792]; SLC16A11 (IntAct) [PMID 28666119]; SLFN11 (BioGRID) [PMID 33536335]; SNRNP70 (BioGRID) [PMID 29802200]; SP140 (BioGRID) [PMID 31753913].
TUBB6 interacts with SPRTN (BioGRID) [PMID 23042605, 33567341]; SRXN1 (BioGRID) [PMID 22939629]; STIP1 (BioGRID) [PMID 33239621]; STK4 (IntAct) [PMID 23386615]; SULT1A1 (BioGRID) [PMID 22939629]; SUMO2 (BioGRID) [PMID 19394292, 32786267]; SURF1 (BioGRID) [PMID 33961781]; TCP1 (BioGRID) [PMID 33961781]; TCP11L1 (BioGRID) [PMID 33961781]; TES (BioGRID) [PMID 28378594]; TFCP2 (BioGRID) [PMID 31501420]; TMPRSS5 (BioGRID) [PMID 33961781]; TNFRSF1A (IntAct) [PMID 14743216]; TNIP2 (BioGRID) [PMID 27609421]; TOMM40 (IntAct/BioGRID) [PMID 26496610]; TRAF6 (IntAct) [PMID 14743216]; TRIM14 (BioGRID) [PMID 29053956]; TRIM25 (BioGRID) [PMID 29117863]; TRIM28 (BioGRID) [PMID 29955894]; TRIM67 (BioGRID) [PMID 36215168]; TTC5 (BioGRID) [PMID 33961781]; TUBA1A (IntAct/BioGRID) [PMID 22863883, 22939629, 29568061]; TUBA1B (BioGRID) [PMID 22939629, 35271311]; TUBA1C (IntAct/BioGRID) [PMID 22939629, 26496610]; TUBA4A (BioGRID) [PMID 22863883].
TUBB6 interacts with TUBB2A (BioGRID) [PMID 33961781]; TUBB4B (BioGRID) [PMID 22863883]; TUFM (BioGRID) [PMID 22863883]; TXNIP (BioGRID) [PMID 31669268]; TYRO3 (IntAct/BioGRID) [PMID 35384245]; UBE2O (BioGRID) [PMID 34921745]; UBQLN2 (BioGRID) [PMID 30442662]; UBR5 (BioGRID) [PMID 32867711]; UBXN6 (BioGRID) [PMID 22337587]; UCHL3 (BioGRID) [PMID 30559450]; USP11 (BioGRID) [PMID 33567341]; USP2 (BioGRID) [PMID 33074477]; VCAM1 (IntAct) [PMID 22623428]; VIRMA (BioGRID) [PMID 29507755]; WDR5 (BioGRID) [PMID 33022573]; WDR77 (BioGRID) [PMID 28977470]; WFS1 (IntAct) [PMID 32814053]; YAP1 (BioGRID) [PMID 25796446, 31501420]; ZMYM4 (BioGRID) [PMID 33961781]; ZNRD2 (BioGRID) [PMID 22939629]; ZRANB1 (BioGRID) [PMID 35944360].